Gene list: abnormal hepatobiliary system development
Species: Mus musculus (genes given as human orthologs)
Database: Harmonizome dataset MPO Gene-Phenotype Associations
Description: developmental anomaly of any of the tissues of the liver or biliary system (Mammalian Phenotype Ontology, MP_0003943)
Link: http://www.informatics.jax.org/searches/Phat.cgi?id=MP:0003943
Set type: phenotype
Association: gene-phenotype associations from phenotyping studies of knockout mice
Measurement: association by various assays depending on phenotype

Genes (60):
ADAR, ARF6, ARL3, B9D1, BMP4, BRD1, CBFB, DNM1L, DPH1, ELOA, FAM20B, FGFR2, FOXM1, GATA6, GIMAP1-GIMAP5, GPBAR1, HES1, HHEX, HLX, ICMT, JUN, KLF6, KMT2A, LIG1, MAP2K4,
MBTD1, MECOM, MED1, MEN1, MET, MKS1, MSX1, MYB, MYCN, NCOA6, NF1, NOTCH2, NPRL3, ONECUT1, ONECUT2, PBX1, PDX1, PEX11B, PKD2, PKHD1, PKNOX1, PROX1, PTK2, PTPN12, RAPGEF2,
RPGRIP1L, RXRA, SLC20A1, SOX17, TGFB1, TGFBR3, TMEM67, UBC, WT1, XBP1
